GO0006241 ctp biosynthetic process
Homo sapiens, miEAA, miRWalk GO mature

microRNAs (29):
- hsa-let-7a-5p
- hsa-let-7b-5p
- hsa-let-7c-5p
- hsa-let-7e-5p
- hsa-miR-122-5p
- hsa-miR-1229-3p
- hsa-miR-124-3p
- hsa-miR-125a-5p
- hsa-miR-125b-5p
- hsa-miR-1260b
- hsa-miR-148b-3p
- hsa-miR-155-5p
- hsa-miR-186-5p
- hsa-miR-193b-3p
- hsa-miR-197-3p
- hsa-miR-21-5p
- hsa-miR-221-3p
- hsa-miR-26b-5p
- hsa-miR-27a-3p
- hsa-miR-3176
- hsa-miR-320a-3p
- hsa-miR-324-5p
- hsa-miR-378a-3p
- hsa-miR-423-5p
- hsa-miR-450b-5p
- hsa-miR-484
- hsa-miR-615-3p
- hsa-miR-769-3p
- hsa-miR-98-5p
